# rhobtb1

Organism: Homo sapiens
Source: Harmonizome dataset GeneRIF Biological Term Annotations
Set type: biological term
Association: gene-biological term associations from literature-supported statements describing functions of genes
Measurement: association by literature curation

Rho-related BTB domain containing 1. The protein encoded by this gene belongs to the Rho family of the small GTPase superfamily. It contains a GTPase domain, a proline-rich region, a tandem of 2 BTB (broad complex, tramtrack, and bric-a-brac) domains, and a conserved C-terminal region. The protein plays a role in small GTPase-mediated signal transduction and the organization of the actin filament system. Alternate splicing results in multiple transcript variants. [provided by RefSeq, Dec 2008] (NCBI Entrez Gene Database, 9886)

Genes (2):
- MIR31 (microRNA 31)
- RHOBTB1 (Rho related BTB domain containing 1)
